Relations of Homo sapiens OR2A2 in curated interaction databases, through Pathway Commons

OR2A2 interacts with SLC12A6 (BioGRID) [PMID 33961781].